Organism: Homo sapiens
Source: Human Phenotype Ontology gene annotations

Genes with this phenotype in their diseases (20):
- SUMF1 (sulfatase modifying factor 1): Multiple sulfatase deficiency (ORPHA:585, frequent)
- CTCF (CCCTC-binding factor): CTCF-related neurodevelopmental disorder (ORPHA:363611, frequent)
- ROR2 (ROR family WNT receptor 2): Autosomal recessive Robinow syndrome (ORPHA:1507, frequent)
- GLI3 (GLI family zinc finger 3): Greig cephalopolysyndactyly syndrome (OMIM:175700, frequent); Greig cephalopolysyndactyly syndrome (ORPHA:380, occasional)
- CREBBP (CREB binding lysine acetyltransferase): Rubinstein-Taybi syndrome due to CREBBP mutations (OMIM:180849, 1/1)
- EP300 (EP300 lysine acetyltransferase): Rubinstein-Taybi syndrome due to CREBBP mutations (OMIM:180849, 1/1)
- SATB2 (SATB homeobox 2): 2q32q33 deletion syndrome (ORPHA:251019, occasional)
- GPC4 (glypican 4): Keipert syndrome (ORPHA:2662, very frequent)
- NXN (nucleoredoxin): Autosomal recessive Robinow syndrome (ORPHA:1507, frequent)
- BMP2 (bone morphogenetic protein 2): 20p12.3 microdeletion syndrome (ORPHA:261295, occasional)
- SALL1 (spalt like transcription factor 1): Townes-Brocks syndrome (ORPHA:857, occasional)
- GATA4 (GATA binding protein 4): 8p23.1 microdeletion syndrome (ORPHA:251071, occasional)
- KCNJ8 (potassium inwardly rectifying channel subfamily J member 8): Cantú syndrome (ORPHA:1517, frequent)
- FGFR2 (fibroblast growth factor receptor 2): Pfeiffer syndrome type 3 (ORPHA:93260, very frequent); Jackson-Weiss syndrome (ORPHA:1540, very frequent); Pfeiffer syndrome type 1 (ORPHA:93258, very frequent); 2 more
- EFNB1 (ephrin B1): Craniofrontonasal dysplasia (ORPHA:1520, frequent)
- SALL4 (spalt like transcription factor 4): Acro-renal-ocular syndrome (ORPHA:959, frequent)
- FLI1 (Fli-1 proto-oncogene, ETS transcription factor): Jacobsen syndrome (ORPHA:2308, frequent)
- FGFR1 (fibroblast growth factor receptor 1): Pfeiffer syndrome type 1 (ORPHA:93258, very frequent)
- DACT1 (dishevelled binding antagonist of beta catenin 1): Townes-Brocks syndrome (ORPHA:857, occasional)
- ABCC9 (ATP binding cassette subfamily C member 9): Cantú syndrome (ORPHA:1517, frequent)

Further genes annotated to more specific terms (2):
- HOXA13 (homeobox A13)
- HOXD13 (homeobox D13)

Phenotype: Broad hallux phalanx
An increase in width in one or more phalanges of the big toe.
Identifier: HP:0010059
Synonyms: Broad bone of big toe; Broad phalanges of the hallux; Wide bone of big toe
Parent terms: is a Abnormal hallux phalanx morphology; is a Broad phalanx of the toes
Child terms with annotated genes: Broad distal phalanx of the hallux (3); Broad proximal phalanx of the hallux (3)
